Keratopathy
Homo sapiens, Enrichr library Jensen DISEASES

Set type: genes associated with a disease
Resource: http://diseases.jensenlab.org/

Genes (11):
- CTSF (cathepsin F)
- MMP10 (matrix metallopeptidase 10)
- AKR1B1 (aldo-keto reductase family 1 member B)
- KRT12 (keratin 12)
- TAC1 (tachykinin precursor 1)
- PAX6 (paired box 6)
- AIRE (autoimmune regulator)
- DHX9 (DExH-box helicase 9)
- TENT5D (terminal nucleotidyltransferase 5D)
- MBD5 (methyl-CpG binding domain protein 5)
- IGF1 (insulin like growth factor 1)
